Factor: lir-3 (Transcription factor lir-3)
Species: Caenorhabditis elegans
Database: GTRD 18.06
Method: at least one ChIP-seq meta-cluster of the factor in the promoter, -1000 to +100 bp from the transcription start site

Bound genes (965):
Y24D9A.10, T06H11.t2, rpa-2, 21ur-14704, T09F3.4, gly-9, T08B2.13, C13G3.6, wshc-4, exos-9, ZK643.2, lgg-2, rpl-7A, F08G2.13, tmem-107, pqn-18, ZK678.11, Y97E10AR.1, pigb-1, nipi-3, F35D11.4, tpp-2, grp-1, C32D5.11, sec-12,
csb-1, C07A9.14, C14F11.14, nrde-2, lin-13, ima-2, C30C11.14, cdc-14, ufbp-1, coa-3, T28B8.1, hsp-110, tag-124, clsp-1, Y62F5A.12, F17C8.10, cogc-3, C55A6.1, K06H7.7, T04C12.27, hcp-6, acl-1, kars-1, larp-1, F25E5.1,
C13G3.8, F32E10.10, DY3.8, pbrm-1, C27F2.9, cmtr-1, mrps-21, rpn-3, 21ur-14295, aha-1, npp-6, ZK622.8, M7.15, C43G2.30, K01G5.10, cec-3, cbp-1, F59C6.18, Y38F2AR.14, copz-1, cap-2, F46G11.11, 21ur-14129, sqd-1, hil-7,
C27H6.5, ttc-4, R151.14, rsl-24D1, C49A9.10, ccz-1, fbxb-58, hpr-9, T28B4.t1, eef-1A.2, pdzd-8, R01H5.2, calu-2, K08F11.6, C47G2.3, T28B4.14, Y75B12B.12, Y22D7AL.10, C34C12.9, mir-1831, F41H10.4, ZK970.11, mir-54, mcrs-1, T07E3.4,
exos-8, F09E10.10, gfm-1, ZK484.10, sup-5, Y92H12BR.3, spr-1, fzo-1, rbg-3, C08D8.6, famh-136, mdt-9, Y47D3A.1, T06E8.4, micu-3, Y73E7A.1, sup-39, C35D10.5, dhs-1, Y43F8C.22, F08G2.5, B0205.9, baf-1, Y59E1B.t2, F54F2.13,
F02E9.5, rps-23, T04C10.8, egg-5, T03F7.8, Y38E10A.22, B0035.3, B0511.17, set-2, madf-11, F13A7.14, oga-1, kle-2, twk-5, ash-2, jmjd-1.2, cyn-4, W04D2.14, rbm-5, C02B4.8, C04A2.16, prp-21, anr-58, mrg-1, B0285.3,
mir-5549, linc-92, chst-1, F53C3.6, 21ur-8200, arv-1, pfd-4, D1073.2, zipt-9, gldi-1, R06C1.4, M04B2.11, cpn-3, C28G1.t1, K07C5.3, C54C6.9, F09A5.11, atp-1, eef-1A.1, btf-1, Y49F6B.2, gcy-33, Y5F2A.3, F54C9.12, C26B2.7,
F40F11.3, vps-51, mfsd-13.1, rps-26, lin-49, ahsa-1, ZK546.18, ucr-2.1, F09E5.18, C01G10.7, rcor-1, T07F10.3, Y57G11C.1135, 21ur-13616, F54D8.6, cox-5A, pms-2, tufm-2, T18D3.t1, C37A2.8, nhr-47, mep-1, W06B11.7, B0523.6, F09E5.3,
Y73B6BL.29, R53.11, alg-5, sdz-1, epn-1, F10E9.7, F59C6.19, wve-1, ufd-2, 21ur-12468, snap-1, K02A4.3, C27F2.10, T06H11.18, nhr-255, T10B10.t1, ndab-2, dhhc-4, C36A4.12, rde-8, pck-2, coq-5, srpr-1.1, mtss-1, wwp-1,
agt-2, mog-4, malt-1, eif-2Bbeta, lrpr-1, T13F2.6, his-68, prp-19, col-2, bcat-1, pfd-5, T09A5.21, nmad-1, C01G10.9, klc-1, ZK829.13, K12H4.5, rps-24, pptr-2, F32D8.5, F59C6.15, pdhk-2, nasp-2, W09D6.t2, sdc-2,
ndx-6, R144.16, tasp-1, rpl-37A, Y53F4B.48, sre-23, ZK632.2, F59C12.7, nol-58, 21ur-10291, yju-2, Y24D9A.9, cwc-15, C05B10.19, Y44A6C.1, let-70, Y59E1B.5, dnj-9, cap-1, T28F2.2, srdf-3, yars-2, dnj-28, pqbp-1.2, R106.8,
Y67A10A.14, R151.1, snf-10, B0464.6, mys-1, ufm-1, 21ur-1572, cpr-9, F29A7.3, lin-54, iscu-1, T14B4.3, bmy-1, M02F4.t2, mff-2, F26F4.8, T13C5.6, fce-2, rnf-121, seip-1, C24G6.10, D2023.12, ZK994.t2, kat-1, W02H5.11,
K09C8.11, T03F7.14, C05C10.3, nucb-1, mib-1, ppcd-1, ikke-1, sma-9, Y105C5A.1268, ztf-23, F29A7.6, K02C4.2, unc-85, ptr-24, F12F6.17, C45G9.11, R151.11, tag-65, mig-22, ZC21.10, F12F6.11, C28G1.9, F07F6.8, adr-1, F58A3.6,
sec-61.G, ecps-1, ekl-6, exoc-7, rpr-1, use-1, snx-13, D2023.1, R13A5.7, dnc-2, lin-45, F25H9.7, ubc-25, atx-2, his-67, tra-4, rbm-25, ZC328.5, tom-1, F15G9.8, K07B1.7, plrg-1, H06A10.t1, jmjc-1, mppb-1,
Y62E10A.20, dph-2, tag-342, fbxb-85, mdt-26, F54D8.7, lin-28, F26F4.14, zip-4, nhl-2, lgg-1, nep-26, spc-1, san-1, his-37, ced-5, K11H12.13, ari-1.4, 21ur-13444, rpl-23, ttll-4, sec-23, C10F3.15, K06A4.t1, wdr-5.3,
C25A11.2, uggt-1, M02B7.2, nol-56, cdc-48.2, T13F2.2, C17C3.22, E02H1.1, hgap-2, paqr-1, R10E11.10, F55C10.8, pign-1, nra-2, vps-24, rpl-35, F46G11.t1, tbcd-1, mdt-22, R12E2.13, tag-72, ctns-1, sws-1, W04C9.4, F08G2.4,
K07C5.11, lron-10, Y105C5A.1272, uncp-18, pis-1, tin-13, sec-15, top-2, dnj-19, rpl-22, bre-4, set-21, K11H12.8, 21ur-8870, npp-13, asd-1, T27A3.9, col-71, C04G6.12, bop-1, fli-1, F30H5.4, ZK994.7, Y17G9B.5, dagl-2,
hel-1, fubl-2, lin-66, lact-9, lmtr-3, romo-1, rpsa-1, swsn-7, F56F3.10, Y75B8A.31, mrps-35, try-5, sluh-7, C24H11.2, DH11.2, F54C9.14, sop-3, C25A1.15, W03H9.2, mesp-1, usp-39, R03E9.7, R11.t1, pho-11, eef-2,
C43G2.t1, C02B4.t2, col-185, F29B9.11, F10E9.4, Y48B6A.21, tub-2, fitm-2, rpl-36, cest-5.1, srd-44, ubc-6, aipl-1, R11.t2, T07A9.12, ldp-1, srh-89, mrpl-18, C33G3.t2, pola-1, F46G11.t2, xpa-1, Y44A6C.4, tag-340, intk-1,
F10E9.11, smu-2, F46G11.19, tts-1, rps-3A, ZK678.t1, 21ur-8835, B0464.9, rae-1, R01B10.7, supr-1, sds-22, C29E4.12, gst-27, C26D10.4, kgb-1, F52E10.t5, vha-12, F56F3.11, F44E7.9, ruvb-1, F17A2.t1, F01G12.15, mre-11, D2024.4,
acy-1, ttc-7, R151.12, F59C12.11, akap-17A, mex-1, C04E7.t1, ufd-3, 21ur-12279, rpl-3, wshc-2, K09C8.t1, C06A1.9, bir-1, pinn-1, rpl-41.2, K07D4.2, 21ur-11261, vps-72, F53F10.7, F58B3.6, cpsf-1, Y38F2AR.16, suco-1, ssup-72,
C01G10.10, C08B11.13, K08F9.4, rps-15, F09F7.6, C28G1.2, F09E5.9, dap-1, C06B3.7, taf-12, vps-33.1, acdh-13, F56F3.t1, sas-4, F01G12.t1, Y65B4BR.10, hira-1, hach-1, hda-11, K09A11.t1, rpl-12, cept-2, ppm-1.G, rnh-2, Y34D9A.3,
cee-1, 21ur-6245, T10B10.t2, thoc-5, K06A4.13, T04C12.29, F17E5.2, mog-3, C47C12.8, serp-1.1, eif-2Bgamma, pqn-70, C56A3.4, nas-10, Y18D10A.3, 21ur-14318, npp-3, cash-1, F15G9.t2, spn-4, W02H5.17, ndc-80, sec-3, srpa-68, smc-5,
M04B2.12, vps-25, phka-1, taf-7.2, F25H2.15, nos-3, mrpl-55, cebp-2, C34C12.2, C53B7.8, C45G9.2, hst-2, C04A11.t1, duo-3, mstr-1, F28D1.13, T24B8.7, cdgs-1, C16C10.4, nrde-4, C06G1.t1, dcs-1, cdc-48.1, mif-4, W02H5.2,
C53B4.3, F59C12.9, Y38H8A.10, ints-4, linc-91, eas-1, 21ur-12807, W01C9.6, xpo-7, imb-1, linc-153, F53B3.8, C51F7.3, gna-1, citk-2, spe-39, 21ur-11529, nhr-142, F47B7.12, E02D9.1, C45B11.9, C56A3.5, pqn-51, W01H2.11, C42D8.t1,
arp-11, iff-2, F13H8.2, sna-2, lin-53, wip-1, scpl-3, C10C6.8, ddp-1, F36A2.7, let-607, bcl-7, K02A4.11, F10E9.5, F08G2.10, T08B2.t1, sup-28, mir-55, C16B8.t3, T27A3.12, pas-3, ZK622.t1, C47E8.4, F38G1.t2, spig-16,
ZC506.1, F26G1.1, Y38E10A.24, Y49F6B.8, Y71F9AM.7, VC5.2, rbbp-5, R04D3.t2, try-3, tag-267, rpl-15, algn-6, col-63, swp-1, sahd-1, W09D6.10, chd-7, F48A11.4, ZK265.10, F59C12.t2, Y53F4B.47, K10D2.5, F15G9.t1, M106.6, 21ur-2239,
tag-322, uri-1, T04C10.7, K11H12.12, cyn-10, hex-3, F08B6.1, pash-1, elof-1, 21ur-9650, C07H6.2, mars-1, fars-1, cct-1, enee-1, simr-1, pph-4.1, T19B4.8, dnc-4, nfi-1, gly-5, F46G11.14, ZK484.9, melo-2, W03C9.9,
H41C03.3, F44E5.14, cnb-1, cwf-19L1, R53.4, mdt-18, F32D8.13, clpp-1, C37A2.t1, gmps-1, C01B10.9, C08F8.13, Y54G11A.2, ZK563.t1, ubh-4, eif-3.C, spd-1, F59C12.t3, R04D3.t3, mrpl-23, mans-3, mig-5, Y92H12BR.2, tofu-1, cav-2,
eel-1, zfp-1, Y54G11A.17, Y57G11C.5, ZK622.4, cnk-1, T04A8.17, spd-5, B0024.11, 21ur-941, F56G4.6, C55A6.10, 21ur-6510, F39B2.14, mcm-10, mrps-28, cpt-2, F26F4.9, psf-1, miz-1, C25A1.1, F52C9.10, egl-30, W03F8.4, hsp-60,
glel-1, F01D4.5, usp-48, W06B11.9, ZK265.11, rps-14, R01H5.t1, ins-39, sls-2.1, nol-16, R166.2, F44E2.9, eif-3.B, T27A8.8, C16B8.t2, tomm-7, C50B6.3, sls-2.2, sco-1, xnd-1, sec-61.B, Y75B12B.11, W04D2.4, sms-2, F25H2.4,
wbp-4, mig-38, zyg-11, ipla-6, ska-1, rpl-6, teg-1, aka-1, K10H10.11, rpl-18A, elpc-2, cfim-1, let-630, hsp-90, R53.9, B0393.12, ears-2, F32D8.14, Y54E10A.10, gphr-1, C09E7.7, ifet-1, set-16, ceh-38, cdc-73,
mrt-2, Y46E12BL.2, wdr-23, 21ur-13979, lin-35, pbs-3, F44E2.7, Y53G8AM.8, C33G3.12, nosr-1, apy-1, Y23H5B.7, C09G5.7, C24H11.13, tba-2, wdr-60, D1073.3, C28A5.7, W04D2.7, pabp-2, ehs-1, T09A5.16, trap-3, WBGene00195249, Y74C9A.6,
Y32B12B.4, C50F4.4, C06A5.3, cox-6A, smc-3, rtcb-1, drr-2, C35D10.10, adm-4, F40F11.5, lcmt-1, T09A5.15, scc-1, tag-266, C18A11.13, W05B2.8, C08F8.9, C08D8.3, F44E2.8, Y47H9C.8, T06H11.17, T26G10.1, cyc-2.1, tos-1, copd-1,
T24B8.12, mtcu-2, eif-1, K07C5.13, chmp-7, ZK643.5, F30A10.9, C51F7.4, unc-112, H09I01.2, nspc-17, T22B2.9, slc-25A42, rfc-4, hda-6, F59A6.11, Y18D10A.4, pak-2, K02C4.8, W09D6.t1, dhs-8, F21D12.3, rpn-5, gldi-8, rpn-11,
21ur-14312, T28F4.4, F09E10.14, lpd-2, C06B3.6, pifk-1A, emb-1, pap-1, Y23H5B.10, rab-7, F52E10.7, eelo-2, ify-1, F09E5.11, T26A8.6, eif-3.E, mir-56, C42D8.14, wee-1.3, C24G6.12, pfd-1, Y106G6H.16, H06A10.3, snr-1, F36A2.9,
C26C6.12, lig-4, anmt-1, sax-2, atp-5, C41C4.11, isy-1, vps-4, R12C12.8, tomm-20, C24H11.t1, ift-43, D2030.2, algn-14, hsp-3, sls-2.4, F52C9.t1, F59C12.10, T02E1.2, F57F5.t1, lin-7, M02F4.t1, ZK563.8, W03C9.5, C01B10.48,
F54D5.7, nhr-68, pcn-1, 21ur-5629, F58F12.1, F53H4.4, B0228.t1, wrm-1, dpm-3, ndus-8, 21ur-9930, sym-4, Y38E10A.t1, C41C4.9, F01G4.6, rict-1, rom-4, sor-3, K07D4.1, srpr-2.2, ZC477.3, E01H11.t1, W09B6.4, atad-3, bet-2,
rncs-1, nsf-1, R11.t3, bag-1, ZK154.t5, pdi-6, spcs-2, 21ur-138, gex-4, pde-6, puf-9, pole-1, Y53C12B.1, srh-16, ints-8
